Organism: Homo sapiens
Source: Harmonizome dataset Pathway Commons Protein-Protein Interactions
Set type: interacting protein
Association: protein-protein associations from low-throughput or high-throughput protein-protein interaction data
Measurement: association by data aggregation

Genes (19):
- RHOD (ras homolog family member D)
- RHOA (ras homolog family member A)
- RHOC (ras homolog family member C)
- RHOQ (ras homolog family member Q)
- RHOJ (ras homolog family member J)
- ARF6 (ARF GTPase 6)
- RAC3 (Rac family small GTPase 3)
- RHOG (ras homolog family member G)
- RHOBTB2 (Rho related BTB domain containing 2)
- RHOF (ras homolog family member F, filopodia associated)
- RHOB (ras homolog family member B)
- RHOBTB1 (Rho related BTB domain containing 1)
- RHOU (ras homolog family member U)
- CDC42 (cell division cycle 42)
- RHOH (ras homolog family member H)
- RAC2 (Rac family small GTPase 2)
- RHOT2 (ras homolog family member T2)
- RHOV (ras homolog family member V)
- RHOT1 (ras homolog family member T1)

Gene list: ARAP2
ArfGAP with RhoGAP domain, ankyrin repeat and PH domain 2. The protein encoded by this gene contains ARF-GAP, RHO-GAP, ankyrin repeat, RAS-associating, and pleckstrin homology domains. The protein is a phosphatidylinositol (3,4,5)-trisphosphate-dependent Arf6 GAP that binds RhoA-GTP, but it lacks the predicted catalytic arginine in the RHO-GAP domain and does not have RHO-GAP activity. The protein associates with focal adhesions and functions downstream of RhoA to regulate focal adhesion dynamics. [provided by RefSeq, Sep 2008] (NCBI Entrez Gene Database, 116984)
Link: http://www.ncbi.nlm.nih.gov/gene/116984
